regulation of protein localization to nucleolus
Sus scrofa, Gene Ontology annotations

Any process that modulates the frequency, rate or extent of protein localization to nucleolus.

Identifier: GO:1904749
Synonyms: regulation of protein localisation in nucleolus; regulation of protein localisation to nucleolus; regulation of protein localization in nucleolus
Parent terms: is a regulation of protein localization to nucleus
Regulates: regulates protein localization to nucleolus
Child terms with annotated genes: negative regulation of protein localization to nucleolus (1); positive regulation of protein localization to nucleolus (1)
Aspect: biological process
Evidence codes: IEA electronic annotation

Genes annotated directly (1):
- NVL (nuclear VCP like): involved in, IEA

Further genes annotated to more specific terms (2):
- POLR1A (RNA polymerase I subunit A)
- TERT (telomerase reverse transcriptase)
